Organism: Danio rerio
Source: ZFIN single-gene phenotypes, by affected structure or process
Aspect: biological process

Genes whose perturbation gives this phenotype (2):
- bsx (brain specific homeobox): (decreased process quality) bsx<m1376/m1376>; y9Tg ZDB-PUB-220308-6; (decreased process quality) bsx<m1376/m1376>; zf15Tg ZDB-PUB-220308-6; (decreased process quality) bsx<m1376/m1376> (AB/TL) ZDB-PUB-220308-6; 1 more
- noto (notochord homeobox): (disrupted) noto<n1/n1>; zf104Tg ZDB-PUB-080722-13; (process quality) noto<n1/+>; sqet11Et ZDB-PUB-160619-4; (process quality) noto<n1/n1>; sqet11Et ZDB-PUB-160619-4; 2 more

Phenotype: pineal gland development
The progression of the pineal gland over time from its initial formation until its mature state. The pineal gland is an endocrine gland that secretes melatonin and is involved in circadian rhythms.
Identifier: GO:0021982
Synonyms: epiphysis development
Parent terms: is a gland development; part of diencephalon development; part of endocrine system development
